Organism: Homo sapiens
Source: Harmonizome dataset Reactome Pathways 2024
Set type: pathway
Association: protein-pathway associations from curated pathways
Measurement: association by literature curation

Genes (11):
ACSL3 ACSL4 CD36 FFAR1 GNA11 GNA14 GNA15 GNAQ PLCB1 PLCB2 PLCB3

Set: Free fatty acids regulate insulin secretion
Link: https://reactome.org/PathwayBrowser/#/R-HSA-400451
